# SOX18 (SRY-box transcription factor 18)

Organism: Homo sapiens
Source: TransmiR v3, literature

Activated microRNAs (1):
- hsa-mir-204: umbilical vein endothelial cells, ChIP; PMID 38421701
